305 min post first-cleavage Ce
Caenorhabditis elegans, WormBase development annotations

The time period encompassing the 305th minute post first cleavage at 20 Centigrade with respect to Sulston's lineage tree.

Identifier: WBls:0000416
Parent terms: is a occurrent; is a C. elegans life stage occurring during enclosing embryo; part of enclosing embryo Ce

Genes expressed at this stage: WBPaper00040986 (72):
- alr-1 (Homeobox ARX homolog alr-1)
- ama-1 (DNA-directed RNA polymerase II subunit RPB1)
- attf-4 (AT hook-containing protein attf-4)
- B0310.2 (C2H2-type domain-containing protein;Putative zinc finger protein B0310.2)
- C25D7.10 (TPT domain-containing protein)
- C50F7.5 (Basic proline-rich protein)
- cdc-5L (Cell division cycle 5-like protein)
- ceh-16 (Homeobox protein engrailed-like ceh-16)
- ceh-21 (Homeobox protein ceh-21)
- ceh-32 (Homeobox protein ceh-32)
- ceh-41 (Homeobox domain-containing protein)
- ceh-43 (Homeobox domain-containing protein;Homeobox protein ceh-43)
- ceh-6 (Homeobox protein ceh-6)
- cep-1 (Transcription factor cep-1)
- cnd-1 (Neurogenic differentiation factor 1)
- dhhc-10 (Palmitoyltransferase)
- die-1 (C2H2-type domain-containing protein)
- dpy-31 (Zinc metalloproteinase dpy-31)
- dsl-1 (Delta-like protein dsl-1)
- eef-1A.1 (Elongation factor 1-alpha)
- egl-27 (Egg-laying defective protein 27;GATA-type domain-containing protein)
- egl-5 (Homeobox protein egl-5)
- elt-1 (GATA-type domain-containing protein;Transcription factor elt-1)
- elt-6 (Transcription factor elt-6)
- eor-1 (C2H2-type domain-containing protein;Zinc finger protein)
- F16B12.6 (DUF7747 domain-containing protein)
- F21D5.9 (C2H2-type domain-containing protein)
- fkh-4 (Forkhead box protein fkh-4)
- gadr-1 (pseudo)
- ges-1 (Gut esterase 1)
- glp-1 (glp-1/Notch intracellular domain)
- lin-11 (Protein lin-11)
- lin-26 (Transcription factor lin-26)
- lin-32 (Protein lin-32)
- lin-39 (Homeobox protein lin-39)
- lsy-27 (Zinc finger protein lsy-27)
- mab-5 (Homeobox protein mab-5)
- madf-10 (MADF domain-containing protein)
- mir-57 (ncRNA)
- mnm-2 (Zinc finger protein mnm-2)
- moe-3 (CCCH-type zinc finger protein moe-3)
- myrf-2 (Myelin regulatory factor homolog 2, N-terminal)
- nfyb-1 (Nuclear transcription factor Y subunit nfyb-1)
- nhr-171 (Nuclear receptor domain-containing protein)
- nhr-23 (Nuclear hormone receptor family member nhr-23)
- nhr-25 (Nuclear hormone receptor family member nhr-25)
- nhr-49 (NR LBD domain-containing protein;Nuclear hormone receptor family member nhr-49)
- nhr-68 (NR LBD domain-containing protein;Nuclear hormone receptor family member nhr-68)
- nhr-69 (Nuclear hormone receptor family member nhr-69)
- pal-1 (Homeobox protein pal-1)
- pbrm-1 (Bromo domain-containing protein;HMG box domain-containing protein)
- pgp-3 (Multidrug resistance protein pgp-3)
- pha-4 (Defective pharyngeal development protein 4)
- pros-1 (Homeobox protein prospero homolog 1)
- R144.3 (C2H2-type domain-containing protein)
- rad-54.L2 (Helicase ARIP4;Helicase ATP-binding domain-containing protein)
- rbm-26 (C3H1-type domain-containing protein;RRM domain-containing protein)
- saeg-2 (Suppressor of activated egl-4 protein 2)
- sdz-28 (BTB domain-containing protein)
- sma-9 (Transcription factor sma-9)
- sup-37 (C2H2-type domain-containing protein)
- swsn-7 (ARID domain-containing protein;SWI/SNF chromatin remodeling complex subunit swsn-7)
- T22C8.3 (C2H2-type domain-containing protein)
- tbx-11 (Putative T-box protein 11)
- tbx-8 (T-box transcription factor tbx-8)
- tbx-9 (T-box transcription factor tbx-9)
- tlp-1 (Zinc finger protein tlp-1)
- tps-2 (Alpha,alpha-trehalose-phosphate synthase;Trehalose-6-phosphate phosphatase C-terminal domain-containing protein)
- ttx-3 (LIM/homeobox protein ttx-3)
- unc-130 (Forkhead box protein unc-130)
- vab-7 (Homeobox protein vab-7)
- zip-8 (bZIP transcription factor 8)
